regulation of protein processing
Homo sapiens, Harmonizome dataset GO Biological Process Annotations 2015

Any process that modulates the frequency, rate or extent of protein processing, any protein maturation process achieved by the cleavage of a peptide bond or bonds within a protein. (Gene Ontology, GO_0070613)

Link: http://amigo.geneontology.org/amigo/term/GO:0070613
Set type: biological process

Genes (343):
A2M, ADAM8, AGT, AHSG, AKT1, AMBP, ANAPC1, ANAPC10, ANAPC11, ANAPC2, ANAPC4, ANAPC5, ANAPC7, ANGPTL8, ANOS1, APC, APLP2, APP, AQP1, ARRB1, ARRB2, ASTL, ATM, ATRAID, AVP,
BAG5, BAG6, BCL2L12, BIRC2, BIRC3, BIRC5, BIRC6, BIRC7, BIRC8, BST2, BUB1, BUB1B, BUB3, C1QBP, C2, C3, C4BPA, C4BPB, C5, C6, C7, C8A, C8B, C8G, C9,
CARD16, CARD17P, CARD18, CAST, CCAR2, CCBE1, CD109, CD27, CD44, CD46, CD55, CD59, CDC16, CDC20, CDC23, CDC26, CDC27, CDK5, CDKN2D, CENPF, CFB, CFH, CFI, CFP, CHAC1,
CLEC3B, CLN3, CLN8, CNTN2, COL28A1, COL4A3, COL6A3, COL7A1, CPAMD8, CPB2, CR1, CRB2, CRIM1, CRYAB, CSNK2A1, CSNK2A2, CST1, CST11, CST2, CST3, CST4, CST5, CST6, CST7, CST8,
CST9, CST9L, CSTA, CSTB, CSTL1, DAB2IP, DDX3X, DHCR24, DNAJB6, DNAJC1, DPEP1, ECM1, F12, F2, FABP1, FBXO5, FETUB, FHIT, FNIP1, FURIN, GABARAPL2, GAS1, GAS6, GIPC1, GLG1,
GPC3, GPI, GPX1, HDAC6, HERPUD1, HFE, HGF, HMSD, HPN, HRG, HSP90AB1, IDE, IFI16, IFI6, IFT52, IFT88, IGBP1, IL10, IL24, IL6, INPP5B, INS, INTS1, ITIH1, ITIH2,
ITIH3, ITIH4, ITIH5, ITIH6, KLF4, KLHL22, KLKB1, KNG1, LAMTOR5, LCN1, LDLRAD3, LEF1, LRRK2, LXN, MAD1L1, MAD2L1, MAD2L2, MAP2K5, MDM2, MELTF, MICAL1, MMP9, MRTFA, MT3, N4BP1,
NAIP, NELL1, NGF, NKD2, NLE1, NLRC4, NOL3, NR1H2, OPHN1, OPRPN, PAK2, PAPLN, PARK7, PAX2, PBK, PCID2, PCSK1N, PDCL3, PEBP1, PI15, PI16, PI3, PICALM, PLAT, PLAUR,
PLGRKT, PLK1, PML, POR, PRDX3, PRDX5, PRKACA, PRKACB, PRKCG, PROS1, PSEN1, PSMF1, PSMG2, PTPN3, PTTG1, R3HDML, RAB23, RAF1, RAG1, RECK, RENBP, RFFL, RFX4, RHBDD1, RNF139,
RNF34, RPS6KA1, RPS6KA2, RPS6KA3, SENP1, SERPINA1, SERPINA10, SERPINA11, SERPINA12, SERPINA3, SERPINA4, SERPINA5, SERPINA6, SERPINA7, SERPINA9, SERPINB1, SERPINB10, SERPINB11, SERPINB12, SERPINB13, SERPINB2, SERPINB3, SERPINB4, SERPINB5, SERPINB6,
SERPINB7, SERPINB8, SERPINB9, SERPINC1, SERPIND1, SERPINE1, SERPINE2, SERPINE3, SERPINF1, SERPINF2, SERPING1, SERPINH1, SERPINI1, SERPINI2, SFN, SFRP2, SH3RF1, SHH, SIAH2, SLPI, SNCA, SNX12, SORL1, SPINK1, SPINK13,
SPINK14, SPINK2, SPINK4, SPINK5, SPINK6, SPINK7, SPINK8, SPINK9, SPINT1, SPINT2, SPINT3, SPINT4, SPOCK1, SPOCK3, SPP2, SRC, SSPOP, STIL, SUFU, SUSD4, SVIP, TAF9, TEX14, TFAP2B, TFPI,
TFPI2, THBS1, TIMP1, TIMP2, TIMP3, TIMP4, TLK2, TMEM59, TNFAIP8, TNFSF14, TPR, TRIAP1, TRIM39, TTK, UBE2C, UBE2D1, UBE2E1, UBXN1, UCHL5, UMODL1, USP14, USP17L2, USP44, USP47, VEGFA,
VIL1, VTN, WAC, WFDC1, WFDC10A, WFDC10B, WFDC12, WFDC13, WFDC2, WFDC3, WFDC5, WFDC8, WFIKKN1, WFIKKN2, WNT1, WNT9A, XIAP, ZNF207
